Organism: Gallus gallus
Source: Gene Ontology annotations
Aspect: cellular component
Evidence codes: IBA biological aspect of ancestor; IEA electronic annotation

Genes annotated directly (5):
- GHRL (ghrelin/obestatin prepropeptide): is active in, IEA
- IGF1 (insulin like growth factor 1): is active in, IEA
- PDYN (prodynorphin): is active in, IBA
- PENK (proenkephalin): is active in, IBA
- VPS13A (vacuolar protein sorting 13 homolog A): located in, IEA

GO term: neuronal dense core vesicle lumen
The volume enclosed by a neuronal dense core vesicle membrane.
Identifier: GO:0099013
Parent terms: is a dense core granule lumen; part of neuronal dense core vesicle
